Organism: Mus musculus
Source: Alliance of Genome Resources disease annotations
Evidence codes: IEA electronic annotation

Associated genes (1):
- Pnkp (polynucleotide kinase 3'- phosphatase): implicated via orthology, IEA based on PNKP (Hsa)

Disease: Charcot-Marie-Tooth disease type 2B2
A Charcot-Marie-Tooth disease type 2 that has material basis in homozygous mutation in the MED25 gene.
Identifier: DOID:0110179
Synonyms: ARCMT2B; AR-CMT2B2; Autosomal recessive axonal CMT4C3; Charcot-Marie-Tooth disease, axonal, autosomal recessive, B2; CHARCOT-MARIE-TOOTH DISEASE, AXONAL, AUTOSOMAL RECESSIVE, TYPE 2B2; Charcot-Marie-Tooth Disease, Axonal, Autosomal Recessive, Type B2
Parent terms: is a Charcot-Marie-Tooth disease type 2; is a autosomal recessive disease
